glucosamine catabolic process (GO:0006043)
Mus musculus, miEAA, GO Annotations indirect mature

microRNAs (2):
- mmu-miR-136-5p
- mmu-miR-223-3p
